decreased rate of deactivation of mitotic spindle assembly checkpoint
Schizosaccharomyces pombe, PomBase single-locus phenotype annotations

A cell cycle checkpoint phenotype in which deactivation of the mitotic spindle assembly checkpoint occurs more slowly than normal. The mitotic spindle assembly checkpoint normally delays the metaphase/anaphase transition of a mitotic nuclear division until the spindle is correctly assembled and chromosomes are attached to the spindle.

Identifier: FYPO:0005727
Synonyms: decreased rate of deactivation of mitotic cell cycle spindle assembly checkpoint; decreased rate of mitotic spindle assembly checkpoint deactivation; decreased rate of mitotic spindle assembly checkpoint silencing; delayed inactivation of the mitotic SAC; delayed inactivation of the mitotic spindle assembly checkpoint; reduced rate of deactivation of mitotic spindle assembly checkpoint
Parent terms: is a abnormal mitotic spindle assembly checkpoint

Genes whose perturbation gives this phenotype (6):
- dis2 (type 1 serine/threonine-protein phosphatase catalytic subunit Dis2): dis2delta (deletion, Other) PMID:36006032
- dnt1 (nucleolar protein Dnt1): dnt1delta (deletion, microscopy) PMID:36108046
- mhf2 (FANCM-MHF complex subunit Mhf2): mhf2delta (deletion, Other) PMID:36537249
- par1 (serine/threonine protein phosphatase PP2A regulatory subunit B-56 Par1): par1delta (deletion, Other) PMID:36006032
- par2 (serine/threonine protein phosphatase PP2A regulatory subunit B-56 Par2): par2delta (deletion, Other) PMID:36006032
- spc7 (outer kinetochore KNL network protein, KNL-1 family member, blinkin, Spc7): spc7(PP1-deltaAB) (partial_amino_acid_deletion, Not assayed or wild type, reporter gene assay) PMID:21664573
